liver diseases, alcoholic
Homo sapiens, Harmonizome dataset GAD Gene-Disease Associations

Set type: disease
Association: gene-disease associations curated from genetic association studies
Measurement: genetic association by data aggregation from genome-wide association and other genetic association studies

Genes (9):
- IL10 (interleukin 10)
- IL1A (interleukin 1 alpha)
- IL6 (interleukin 6)
- CYP2E1 (cytochrome P450 family 2 subfamily E member 1)
- TNF (tumor necrosis factor)
- IL1RN (interleukin 1 receptor antagonist)
- IL1B (interleukin 1 beta)
- TNFRSF1B (TNF receptor superfamily member 1B)
- GSTP1 (glutathione S-transferase pi 1)
